Organism: Homo sapiens
Source: Enrichr library Human Phenotype Ontology
Set type: genes associated with a phenotype
Resource: http://www.human-phenotype-ontology.org/

Genes (23):
- BAZ1B (bromodomain adjacent to zinc finger domain 1B)
- CHRDL1 (chordin like 1)
- CLIP2 (CAP-Gly domain containing linker protein 2)
- COL11A1 (collagen type XI alpha 1 chain)
- ELN (elastin)
- FGD1 (FYVE, RhoGEF and PH domain containing 1)
- GNPTAB (N-acetylglucosamine-1-phosphate transferase subunits alpha and beta)
- GTF2I (general transcription factor IIi)
- GTF2IRD1 (GTF2I repeat domain containing 1)
- KIFBP (kinesin family binding protein)
- LETM1 (leucine zipper and EF-hand containing transmembrane protein 1)
- LIMK1 (LIM domain kinase 1)
- LTBP2 (latent transforming growth factor beta binding protein 2)
- NELFA (negative elongation factor complex member A)
- NSD2 (nuclear receptor binding SET domain protein 2)
- PIK3R1 (phosphoinositide-3-kinase regulatory subunit 1)
- PITX2 (paired like homeodomain 2)
- POMGNT1 (protein O-linked mannose N-acetylglucosaminyltransferase 1 (beta 1,2-))
- POMT1 (protein O-mannosyltransferase 1)
- PRDM5 (PR/SET domain 5)
- RFC2 (replication factor C subunit 2)
- TBL2 (transducin beta like 2)
- TINF2 (TERF1 interacting nuclear factor 2)

Gene list: Megalocornea (HP:0000485)
